Organism: Homo sapiens
Source: Enrichr library GO Biological Process 2026
Set type: genes annotated to a Gene Ontology biological process
Resource: http://www.geneontology.org/

Genes (25):
- ADIPOQ (adiponectin, C1Q and collagen domain containing)
- ANXA4 (annexin A4)
- APOA1 (apolipoprotein A1)
- BIRC7 (baculoviral IAP repeat containing 7)
- CARD16 (caspase recruitment domain family member 16)
- CARD8 (caspase recruitment domain family member 8)
- CCDC3 (coiled-coil domain containing 3)
- DICER1 (dicer 1, ribonuclease III)
- F2RL1 (F2R like trypsin receptor 1)
- GAS6 (growth arrest specific 6)
- GPS2 (G protein pathway suppressor 2)
- GSTP1 (glutathione S-transferase pi 1)
- H2BC11 (H2B clustered histone 11)
- NAIP (NLR family apoptosis inhibitory protein)
- NLRP2B (NLR family pyrin domain containing 2B)
- PELI3 (pellino E3 ubiquitin protein ligase family member 3)
- PPP2CB (protein phosphatase 2 catalytic subunit beta)
- PTPN2 (protein tyrosine phosphatase non-receptor type 2)
- PYDC1 (pyrin domain containing 1)
- PYDC2 (pyrin domain containing 2)
- RFFL (ring finger and FYVE like domain containing E3 ubiquitin protein ligase)
- TAX1BP1 (Tax1 binding protein 1)
- TRAIP (TRAF interacting protein)
- XIAP (X-linked inhibitor of apoptosis)
- ZNF675 (zinc finger protein 675)

Gene set: Negative Regulation of Tumor Necrosis Factor-Mediated Signaling Pathway (GO:0010804)
